Organism: Homo sapiens
Source: Harmonizome dataset GeneRIF Biological Term Annotations
Set type: biological term
Association: gene-biological term associations from literature-supported statements describing functions of genes
Measurement: association by literature curation

Genes (11):
RBX1, TNFSF10, CASP3, STAT1, CASP4, JAK2, RNF7, TMEM214, BTRC, CASP8, APAF1

Gene list: procaspase
